Organism: Homo sapiens
Source: miEAA, miRTarBase mature

microRNAs (37):
hsa-let-7e-5p hsa-miR-1-3p hsa-miR-10b-3p hsa-miR-1245b-3p hsa-miR-125b-5p hsa-miR-149-5p hsa-miR-155-5p hsa-miR-16-1-3p hsa-miR-185-5p hsa-miR-186-5p hsa-miR-18a-5p hsa-miR-200b-3p hsa-miR-206 hsa-miR-2276-3p hsa-miR-24-3p hsa-miR-26b-5p hsa-miR-302c-5p hsa-miR-30b-5p hsa-miR-30c-5p hsa-miR-3143 hsa-miR-338-5p hsa-miR-33a-3p hsa-miR-3942-3p hsa-miR-4330 hsa-miR-4659a-3p
hsa-miR-4659b-3p hsa-miR-4708-3p hsa-miR-4772-3p hsa-miR-4802-3p hsa-miR-5094 hsa-miR-5100 hsa-miR-543 hsa-miR-613 hsa-miR-615-3p hsa-miR-6875-3p hsa-miR-7-5p hsa-miR-744-5p

microRNA set: MATR3
